# NAD(P)HX epimerase activity

Organism: Pseudomonas aeruginosa PAO1
Source: Gene Ontology annotations
Aspect: molecular function
Evidence codes: IBA biological aspect of ancestor; IEA electronic annotation

Catalysis of the reactions: (6R)-NADHX = (6S)-NADHX and (6R)-NADPHX = (6S)-NADPHX.

Genes annotated directly (1):
- PA4949 (hypothetical protein): enables, IEA; IBA

Identifier: GO:0052856
Parent terms: is a racemase and epimerase activity
